Disease: genetic disease (part 9 of 9)
Species: Homo sapiens
Database: Rat Genome Database disease ontology annotations
Description: A disease that has material basis in genetic variations in the human genome.
Identifier: DOID:630
Synonyms: genetic diseases; Genetic Disorder; genetic disorders; Hereditary Disease; Hereditary Diseases; HEREDITARY DISORDER
Parent terms: is a Congenital, Hereditary, and Neonatal Diseases and Abnormalities
Child terms with annotated genes: desquamative interstitial pneumonia (1); monogenic disease (4924); hereditary lymphedema (20); telomere biology disorder (1); progressive familial intrahepatic cholestasis (14); chromosomal disease (394); adrenocorticotropic hormone deficiency (2); familial hypertrophic cardiomyopathy (96); polygenic disease (148); Cenani-Lenz syndactyly syndrome (1); advanced sleep phase syndrome 3 (1); age related macular degeneration 8 (1); frontotemporal dementia and/or amyotrophic lateral sclerosis 3 (1); frontotemporal dementia and/or amyotrophic lateral sclerosis 4 (2); atrial heart septal defect 3 (1); atrial heart septal defect 4 (1); cataract 27 (2); brachydactyly type B1 (1); brachydactyly type E1 (2); brachydactyly type B2 (1); brachydactyly type E2 (1); brachydactyly type A1C (1); brachydactyly type A1D (1); thalassemia (147); primary hypertrophic osteoarthropathy (3); Marfan syndrome (100); Kallmann syndrome (12); inherited metabolic disorder (3021); BOCKENHEIMER SYNDROME (1); Nervous System Heredodegenerative Disorders (1214); Familial Dysalbuminemic Hyperthyroxinemia (1); Hereditary Eye Diseases (639); Aquaporin 1 Deficiency (1); Familial Hemophagocytic Lymphohistiocytoses (9); Familial Mixed Cryoglobulinemia (1); Sacral Agenesis with Vertebral Anomalies (1); Laminopathies (50); Congenital Hepatic Fibrosis (5); Nonimmune Chronic Idiopathic Neutropenia, Adult (2); Hereditary Neoplastic Syndromes (617); Genetic Skin Diseases (737); Familial Cirrhosis (1); Dwarfism (858); Congenital Pain Insensitivity (21)
Further genes annotated only to more specific terms: 3870
Evidence codes: EXP inferred from experiment; IAGP association of genotype and phenotype; ISO sequence orthology

Genes annotated directly, continued:
- XRCC4: IAGP from ClinVar; IAGP from ClinVar PMID:25741868
- XYLT1: IAGP from ClinVar; IAGP from ClinVar PMID:17576681; IAGP from ClinVar PMID:28492532
- CHRND: IAGP from ClinVar; IAGP from ClinVar PMID:25741868; IAGP from ClinVar PMID:28492532
- NGLY1: IAGP from ClinVar; IAGP from ClinVar PMID:24651605; IAGP from ClinVar PMID:25741868; 1 more
- DPH1 (diphthamide biosynthesis 1): IAGP from ClinVar; IAGP from ClinVar PMID:25741868
- PRUNE1: IAGP from ClinVar; IAGP from ClinVar PMID:28492532
- KLHL3: IAGP from ClinVar; IAGP from ClinVar PMID:24641320; IAGP from ClinVar PMID:25741868; 1 more
- PINK1: IAGP from ClinVar; IAGP from ClinVar PMID:28492532
- DHX16: IAGP from ClinVar; IAGP from ClinVar PMID:25741868; IAGP from ClinVar PMID:36413997; 1 more
- RYR1: IAGP from ClinVar; IAGP from ClinVar PMID:10051009; IAGP from ClinVar PMID:10484775; 13 more
- CFTR: IAGP from ClinVar PMID:10200050; IAGP from ClinVar PMID:15371903
- GNB5: IAGP from ClinVar; IAGP from ClinVar PMID:25741868
- KCNA5 (potassium voltage-gated channel subfamily A member 5): IAGP from ClinVar; IAGP from ClinVar PMID:25741868; IAGP from ClinVar PMID:28492532
- STS (steroid sulfatase): IAGP from ClinVar; IAGP from ClinVar PMID:17576681; IAGP from ClinVar PMID:25741868; 1 more
- PREPL: IAGP from ClinVar; IAGP from ClinVar PMID:25741868; IAGP from ClinVar PMID:28492532
- EPRS1: IAGP from ClinVar; IAGP from ClinVar PMID:28492532
- USH2A (usherin): IAGP from ClinVar; IAGP from ClinVar PMID:10729113; IAGP from ClinVar PMID:17085681; 4 more
- CSF3R (colony stimulating factor 3 receptor): IAGP from ClinVar; IAGP from ClinVar PMID:25741868; IAGP from ClinVar PMID:28492532
- AAAS: IAGP from ClinVar; IAGP from ClinVar PMID:11159947; IAGP from ClinVar PMID:20499090; 1 more
- FRMPD4: IAGP from ClinVar; IAGP from ClinVar PMID:19118189; IAGP from ClinVar PMID:25741868
- COL24A1: IAGP from ClinVar PMID:19204719
- VAMP2 (vesicle associated membrane protein 2): IAGP from ClinVar; IAGP from ClinVar PMID:25741868
- OCLN: IAGP from ClinVar; IAGP from ClinVar PMID:28386946; IAGP from ClinVar PMID:28492532
- ANKRD11: IAGP from ClinVar; IAGP from ClinVar PMID:15378538; IAGP from ClinVar PMID:15955779; 16 more
- RORB: IAGP from ClinVar; IAGP from ClinVar PMID:25356972; IAGP from ClinVar PMID:28492532; 1 more
- DNAJC6: IAGP from ClinVar; IAGP from ClinVar PMID:25741868; IAGP from ClinVar PMID:28492532
- CORO1A (coronin 1A): IAGP from ClinVar; IAGP from ClinVar PMID:25741868; IAGP from ClinVar PMID:28492532
- SERPINH1: IAGP from ClinVar; IAGP from ClinVar PMID:28492532
- RXYLT1: IAGP from ClinVar; IAGP from ClinVar PMID:25741868; IAGP from ClinVar PMID:28492532
- DARS1: IAGP from ClinVar; IAGP from ClinVar PMID:25741868; IAGP from ClinVar PMID:28492532
- OXR1: IAGP from ClinVar; IAGP from ClinVar PMID:25741868
- FTCD (formimidoyltransferase cyclodeaminase): IAGP from ClinVar; IAGP from ClinVar PMID:12815595; IAGP from ClinVar PMID:28492532
- F5: IAGP from ClinVar; IAGP from ClinVar PMID:25741868; IAGP from ClinVar PMID:28492532
- CASQ1: IAGP from ClinVar; IAGP from ClinVar PMID:25741868; IAGP from ClinVar PMID:28492532
- SEPSECS: IAGP from ClinVar; IAGP from ClinVar PMID:17576681; IAGP from ClinVar PMID:28492532
- DYSF: IAGP from ClinVar; IAGP from ClinVar PMID:14678801; IAGP from ClinVar PMID:21522182; 4 more
- SPG7: IAGP from ClinVar; IAGP from ClinVar PMID:16534102; IAGP from ClinVar PMID:21623769; 4 more
- GFM2: IAGP from ClinVar; IAGP from ClinVar PMID:22700954; IAGP from ClinVar PMID:25741868; 1 more
- TRPV6: IAGP from ClinVar; IAGP from ClinVar PMID:25741868; IAGP from ClinVar PMID:28492532
- DCTN1: IAGP from ClinVar; IAGP from ClinVar PMID:15326253; IAGP from ClinVar PMID:19506225; 9 more
- BLM: IAGP from ClinVar PMID:23129629
- MAPT: IAGP from ClinVar; IAGP from ClinVar PMID:28492532
- COG5: IAGP from ClinVar; IAGP from ClinVar PMID:17576681; IAGP from ClinVar PMID:25741868; 1 more
- KCNJ10: IAGP from ClinVar; IAGP from ClinVar PMID:19289823; IAGP from ClinVar PMID:21458570; 5 more
- FRMD7: IAGP from ClinVar; IAGP from ClinVar PMID:25916882; IAGP from ClinVar PMID:28492532
- KMT2A: IAGP from ClinVar; IAGP from ClinVar PMID:18414213; IAGP from ClinVar PMID:22795537; 4 more
- ANO3: IAGP from ClinVar; IAGP from ClinVar PMID:25741868; IAGP from ClinVar PMID:28492532
- HNRNPU: IAGP from ClinVar; IAGP from ClinVar PMID:25741868; IAGP from ClinVar PMID:26845106; 2 more
- PEX16: IAGP from ClinVar; IAGP from ClinVar PMID:25741868; IAGP from ClinVar PMID:28492532
- RAB39B: IAGP from ClinVar; IAGP from ClinVar PMID:28492532
- ATP1A2: IAGP from ClinVar; IAGP from ClinVar PMID:15159495; IAGP from ClinVar PMID:16088919; 9 more
- KDM6A: IAGP from ClinVar; IAGP from ClinVar PMID:23076834; IAGP from ClinVar PMID:25741868; 1 more
- KIAA0753: IAGP from ClinVar; IAGP from ClinVar PMID:25741868; IAGP from ClinVar PMID:28492532
- GPAA1: IAGP from ClinVar; IAGP from ClinVar PMID:28492532
- MAT1A: IAGP from ClinVar; IAGP from ClinVar PMID:25741868; IAGP from ClinVar PMID:28492532
- EVC: IAGP from ClinVar; IAGP from ClinVar PMID:25741868; IAGP from ClinVar PMID:28492532
- DNAH9: IAGP from ClinVar; IAGP from ClinVar PMID:17576681; IAGP from ClinVar PMID:25741868; 1 more
- NEK1: IAGP from ClinVar; IAGP from ClinVar PMID:28492532
- COL4A2: IAGP from ClinVar; IAGP from ClinVar PMID:22209246; IAGP from ClinVar PMID:25741868; 2 more
- KRT6B: IAGP from ClinVar; IAGP from ClinVar PMID:25741868; IAGP from ClinVar PMID:28492532
- PCGF2 (polycomb group ring finger 2): IAGP from ClinVar; IAGP from ClinVar PMID:25533962; IAGP from ClinVar PMID:28492532
- ADSL: IAGP from ClinVar; IAGP from ClinVar PMID:16839792; IAGP from ClinVar PMID:28492532
- CRYBA1: IAGP from ClinVar; IAGP from ClinVar PMID:11006214; IAGP from ClinVar PMID:28492532
- CTSC: IAGP from ClinVar; IAGP from ClinVar PMID:28492532
- SCNN1A: IAGP from ClinVar; IAGP from ClinVar PMID:25741868; IAGP from ClinVar PMID:28492532
- TNFRSF9: IAGP from ClinVar; IAGP from ClinVar PMID:28492532
- IL10RA: IAGP from ClinVar; IAGP from ClinVar PMID:28492532
- MAGEL2: IAGP from ClinVar; IAGP from ClinVar PMID:25473036; IAGP from ClinVar PMID:25741868; 3 more
- NAXD: IAGP from ClinVar; IAGP from ClinVar PMID:25741868
- FOXC2: IAGP from ClinVar; IAGP from ClinVar PMID:28492532; IAGP from ClinVar PMID:37406974
- HPS4: IAGP from ClinVar; IAGP from ClinVar PMID:11836498; IAGP from ClinVar PMID:25741868; 1 more
- VCAN-AS1 (VCAN antisense RNA 1): IAGP from ClinVar PMID:28492532
- PYCR2: IAGP from ClinVar; IAGP from ClinVar PMID:28492532
- SLC16A1: IAGP from ClinVar; IAGP from ClinVar PMID:25741868; IAGP from ClinVar PMID:28492532
- AKT1: IAGP from ClinVar; IAGP from ClinVar PMID:25741868; IAGP from ClinVar PMID:28492532
- LAMC3: IAGP from ClinVar; IAGP from ClinVar PMID:21572413; IAGP from ClinVar PMID:25741868; 1 more
- SYNGAP1 (synaptic Ras GTPase activating protein 1): IAGP from ClinVar; IAGP from ClinVar PMID:22692543; IAGP from ClinVar PMID:23033978; 3 more
- GNA11: IAGP from ClinVar; IAGP from ClinVar PMID:28492532
- DCX: IAGP from ClinVar; IAGP from ClinVar PMID:10369164; IAGP from ClinVar PMID:11071144; 3 more
- MSN: IAGP from ClinVar; IAGP from ClinVar PMID:28492532
- ZNF142: IAGP from ClinVar; IAGP from ClinVar PMID:25741868; IAGP from ClinVar PMID:28492532
- TUBB4B: IAGP from ClinVar; IAGP from ClinVar PMID:17124495
- BBS7: IAGP from ClinVar; IAGP from ClinVar PMID:12567324; IAGP from ClinVar PMID:25741868; 1 more
- NOBOX: IAGP from ClinVar; IAGP from ClinVar PMID:25741868
- PHKG2 (phosphorylase kinase catalytic subunit gamma 2): IAGP from ClinVar; IAGP from ClinVar PMID:28492532
- GLRB (glycine receptor beta): IAGP from ClinVar; IAGP from ClinVar PMID:23184146; IAGP from ClinVar PMID:28492532
- BUB1B: IAGP from ClinVar; IAGP from ClinVar PMID:17576681; IAGP from ClinVar PMID:25741868; 1 more
- POR: IAGP from ClinVar; IAGP from ClinVar PMID:14758361; IAGP from ClinVar PMID:28492532
- POP1: IAGP from ClinVar; IAGP from ClinVar PMID:21455487; IAGP from ClinVar PMID:28492532
- GYG1 (glycogenin 1): IAGP from ClinVar; IAGP from ClinVar PMID:28492532
- CDK5RAP2 (CDK5 regulatory subunit associated protein 2): IAGP from ClinVar; IAGP from ClinVar PMID:18414213; IAGP from ClinVar PMID:25741868; 1 more
- THAP1: IAGP from ClinVar; IAGP from ClinVar PMID:26467025; IAGP from ClinVar PMID:28492532
- GLMN: IAGP from ClinVar; IAGP from ClinVar PMID:11845407; IAGP from ClinVar PMID:15689436; 2 more
- PLCB1: IAGP from ClinVar; IAGP from ClinVar PMID:18414213; IAGP from ClinVar PMID:25741868; 1 more
- PROS1: IAGP from ClinVar; IAGP from ClinVar PMID:28492532
- SLC24A5: IAGP from ClinVar; IAGP from ClinVar PMID:28492532
- SGCE: IAGP from ClinVar; IAGP from ClinVar PMID:28492532
- TYR: IAGP from ClinVar; IAGP from ClinVar PMID:13680365; IAGP from ClinVar PMID:25741868; 1 more
- DOCK3 (dedicator of cytokinesis 3): IAGP from ClinVar; IAGP from ClinVar PMID:36413997
- PARN: IAGP from ClinVar; IAGP from ClinVar PMID:25741868; IAGP from ClinVar PMID:28492532
- FGFR1: IAGP from ClinVar; IAGP from ClinVar PMID:16882753; IAGP from ClinVar PMID:22031817; 3 more
- TGM1: IAGP from ClinVar; IAGP from ClinVar PMID:25741868; IAGP from ClinVar PMID:28492532
- AIPL1 (AIP like 1 HSP90 co-chaperone): IAGP from ClinVar; IAGP from ClinVar PMID:28492532
- MED12L (mediator complex subunit 12L): IAGP from ClinVar; IAGP from ClinVar PMID:25741868; IAGP from ClinVar PMID:25954003
- COL9A2: IAGP from ClinVar; IAGP from ClinVar PMID:25741868; IAGP from ClinVar PMID:26467025; 1 more
- EEF1A2: IAGP from ClinVar; IAGP from ClinVar PMID:25741868; IAGP from ClinVar PMID:26467025; 3 more
- ALB: IAGP from ClinVar; IAGP from ClinVar PMID:28492532
- PDE8B: IAGP from ClinVar; IAGP from ClinVar PMID:28492532
- TPRN: IAGP from ClinVar; IAGP from ClinVar PMID:24033266; IAGP from ClinVar PMID:25741868; 1 more
- CTC1: IAGP from ClinVar; IAGP from ClinVar PMID:16199547; IAGP from ClinVar PMID:22267198; 2 more
- NCSTN: IAGP from ClinVar; IAGP from ClinVar PMID:28492532
- SLC25A19: IAGP from ClinVar; IAGP from ClinVar PMID:18414213; IAGP from ClinVar PMID:26467025; 1 more
- LINS1: IAGP from ClinVar; IAGP from ClinVar PMID:25741868; IAGP from ClinVar PMID:28492532
- ALG1: IAGP from ClinVar; IAGP from ClinVar PMID:25741868; IAGP from ClinVar PMID:28492532
- POU1F1: IAGP from ClinVar; IAGP from ClinVar PMID:25741868
- ATR: IAGP from ClinVar; IAGP from ClinVar PMID:15987455; IAGP from ClinVar PMID:18414213; 2 more
- CREB3L1: IAGP from ClinVar; IAGP from ClinVar PMID:25741868; IAGP from ClinVar PMID:28492532
- SMC3: IAGP from ClinVar; IAGP from ClinVar PMID:17576681; IAGP from ClinVar PMID:18414213; 7 more
- PDGFB: IAGP from ClinVar; IAGP from ClinVar PMID:25741868; IAGP from ClinVar PMID:28492532
- RBM8A: IAGP from ClinVar; IAGP from ClinVar PMID:20301781
- NF1: IAGP from ClinVar; IAGP from ClinVar PMID:10678181; IAGP from ClinVar PMID:10712197; 2 more
- GAN: IAGP from ClinVar; IAGP from ClinVar PMID:11062483; IAGP from ClinVar PMID:12655563; 3 more
- RBM10: IAGP from ClinVar; IAGP from ClinVar PMID:15853797; IAGP from ClinVar PMID:28492532
- F2: IAGP from ClinVar; IAGP from ClinVar PMID:25741868; IAGP from ClinVar PMID:28492532
- LCT: IAGP from ClinVar; IAGP from ClinVar PMID:28492532
- MCCC1: IAGP from ClinVar; IAGP from ClinVar PMID:16010683; IAGP from ClinVar PMID:25741868; 1 more
- MFF-DT: IAGP from ClinVar PMID:28492532
- GNPAT: IAGP from ClinVar; IAGP from ClinVar PMID:25741868; IAGP from ClinVar PMID:28492532
- CHRNA1: IAGP from ClinVar; IAGP from ClinVar PMID:28492532
- SLC5A6 (solute carrier family 5 member 6): IAGP from ClinVar; IAGP from ClinVar PMID:25741868
- SNAP25 (synaptosome associated protein 25): IAGP from ClinVar; IAGP from ClinVar PMID:25741868; IAGP from ClinVar PMID:28492532; 1 more
- NONO: IAGP from ClinVar; IAGP from ClinVar PMID:22416126; IAGP from ClinVar PMID:25741868; 1 more
- DNAH17: IAGP from ClinVar; IAGP from ClinVar PMID:25741868
- TMEM67: IAGP from ClinVar; IAGP from ClinVar PMID:17377820; IAGP from ClinVar PMID:19466712; 4 more
- ARL13B (ARF like GTPase 13B): IAGP from ClinVar; IAGP from ClinVar PMID:25741868
- INPP5K: IAGP from ClinVar; IAGP from ClinVar PMID:25741868; IAGP from ClinVar PMID:26940976
- FARS2: IAGP from ClinVar; IAGP from ClinVar PMID:22833457; IAGP from ClinVar PMID:28492532
- CLRN1: IAGP from ClinVar; IAGP from ClinVar PMID:25741868; IAGP from ClinVar PMID:28492532
- ATP6V1B2: IAGP from ClinVar; IAGP from ClinVar PMID:25741868
- WARS1: IAGP from ClinVar; IAGP from ClinVar PMID:25741868
- TPM2: IAGP from ClinVar; IAGP from ClinVar PMID:11738357; IAGP from ClinVar PMID:28492532
- PODXL: IAGP from ClinVar; IAGP from ClinVar PMID:25741868; IAGP from ClinVar PMID:28492532
- WNT7A: IAGP from ClinVar; IAGP from ClinVar PMID:25741868
- DNAJC5: IAGP from ClinVar; IAGP from ClinVar PMID:25741868; IAGP from ClinVar PMID:28492532
- LIPH (lipase H): IAGP from ClinVar; IAGP from ClinVar PMID:28492532
- EDN3: IAGP from ClinVar; IAGP from ClinVar PMID:25356970; IAGP from ClinVar PMID:28492532
- DDR2: IAGP from ClinVar; IAGP from ClinVar PMID:28492532
- EPB42: IAGP from ClinVar; IAGP from ClinVar PMID:25741868
- RSPRY1: IAGP from ClinVar; IAGP from ClinVar PMID:28492532
- DLG4: IAGP from ClinVar; IAGP from ClinVar PMID:25741868
- BBS1: IAGP from ClinVar; IAGP from ClinVar PMID:25741868
- THG1L: IAGP from ClinVar; IAGP from ClinVar PMID:25741868
- CUL3: IAGP from ClinVar; IAGP from ClinVar PMID:25741868; IAGP from ClinVar PMID:28492532
- ABAT: IAGP from ClinVar; IAGP from ClinVar PMID:25741868; IAGP from ClinVar PMID:28492532
- FOXC1: IAGP from ClinVar; IAGP from ClinVar PMID:25741868; IAGP from ClinVar PMID:28492532
- QRICH1: IAGP from ClinVar; IAGP from ClinVar PMID:25741868
- ITPR1: IAGP from ClinVar; IAGP from ClinVar PMID:10664581; IAGP from ClinVar PMID:12824425; 8 more
- SEPTIN9: IAGP from ClinVar; IAGP from ClinVar PMID:16186812; IAGP from ClinVar PMID:25741868; 1 more
- SCARF2: IAGP from ClinVar; IAGP from ClinVar PMID:25741868; IAGP from ClinVar PMID:28492532
- AGK: IAGP from ClinVar; IAGP from ClinVar PMID:25741868; IAGP from ClinVar PMID:28492532
- FOXF1: IAGP from ClinVar; IAGP from ClinVar PMID:25741868; IAGP from ClinVar PMID:28492532
- AKR1D1: IAGP from ClinVar; IAGP from ClinVar PMID:28492532
- XPNPEP3 (X-prolyl aminopeptidase 3): IAGP from ClinVar; IAGP from ClinVar PMID:25741868; IAGP from ClinVar PMID:28492532
- DDB2: IAGP from ClinVar; IAGP from ClinVar PMID:25741868
- COL3A1: IAGP from ClinVar PMID:25741868
- KANSL1 (KAT8 regulatory NSL complex subunit 1): IAGP from ClinVar; IAGP from ClinVar PMID:24056718; IAGP from ClinVar PMID:25741868; 2 more
- STAT5B: IAGP from ClinVar; IAGP from ClinVar PMID:25741868; IAGP from ClinVar PMID:28492532
- MFSD2A: IAGP from ClinVar; IAGP from ClinVar PMID:17576681; IAGP from ClinVar PMID:28492532
- THBD (thrombomodulin): IAGP from ClinVar; IAGP from ClinVar PMID:25741868; IAGP from ClinVar PMID:28492532
- SFXN4: IAGP from ClinVar; IAGP from ClinVar PMID:28492532
- SLC22A5: IAGP from ClinVar; IAGP from ClinVar PMID:12210323; IAGP from ClinVar PMID:23430869; 2 more
- TAF4: IAGP from ClinVar; IAGP from ClinVar PMID:35982159
- TIMM8A: IAGP from ClinVar; IAGP from ClinVar PMID:28492532
- SPTBN1: IAGP from ClinVar; IAGP from ClinVar PMID:25741868; IAGP from ClinVar PMID:38003033
- UCHL1: IAGP from ClinVar; IAGP from ClinVar PMID:17576681; IAGP from ClinVar PMID:28492532
- GABRG2: IAGP from ClinVar; IAGP from ClinVar PMID:11326274; IAGP from ClinVar PMID:16199547; 7 more
- ABCD1: IAGP from ClinVar; IAGP from ClinVar PMID:11438993; IAGP from ClinVar PMID:11748843; 5 more
- CHD2: IAGP from ClinVar; IAGP from ClinVar PMID:17576681; IAGP from ClinVar PMID:23020937; 9 more
- SLC35C1: IAGP from ClinVar; IAGP from ClinVar PMID:25741868; IAGP from ClinVar PMID:28492532
- HEPACAM: IAGP from ClinVar; IAGP from ClinVar PMID:21419380; IAGP from ClinVar PMID:25741868; 1 more
- TGIF1: IAGP from ClinVar; IAGP from ClinVar PMID:28492532
- GATA2: IAGP from ClinVar; IAGP from ClinVar PMID:16199547; IAGP from ClinVar PMID:20040766; 8 more
- OXCT1: IAGP from ClinVar; IAGP from ClinVar PMID:25741868; IAGP from ClinVar PMID:28492532
- VAPB (VAMP associated protein B and C): IAGP from ClinVar; IAGP from ClinVar PMID:15372378; IAGP from ClinVar PMID:22878164; 2 more
- TYMP: IAGP from ClinVar; IAGP from ClinVar PMID:25741868; IAGP from ClinVar PMID:28492532
- STAG2: IAGP from ClinVar; IAGP from ClinVar PMID:28492532
- PAK1: IAGP from ClinVar; IAGP from ClinVar PMID:10975528
- INPP5E: IAGP from ClinVar; IAGP from ClinVar PMID:10577920; IAGP from ClinVar PMID:15786477; 1 more
- ARX: IAGP from ClinVar; IAGP from ClinVar PMID:15248097; IAGP from ClinVar PMID:18414213; 3 more
- CACNA1F: IAGP from ClinVar; IAGP from ClinVar PMID:28492532; IAGP from ClinVar PMID:31131953
- PIGM: IAGP from ClinVar PMID:25741868
- COQ2: IAGP from ClinVar; IAGP from ClinVar PMID:17855635; IAGP from ClinVar PMID:25741868; 1 more
- SLC52A3: IAGP from ClinVar; IAGP from ClinVar PMID:20206331; IAGP from ClinVar PMID:21512156; 6 more
- NDUFV1: IAGP from ClinVar; IAGP from ClinVar PMID:10080174; IAGP from ClinVar PMID:25741868; 1 more
- CTLA4 (cytotoxic T-lymphocyte associated protein 4): IAGP from ClinVar; IAGP from ClinVar PMID:25741868; IAGP from ClinVar PMID:27908448; 1 more
- ROBO1: IAGP from ClinVar; IAGP from ClinVar PMID:25741868; IAGP from ClinVar PMID:28492532
- SLC19A3: IAGP from ClinVar; IAGP from ClinVar PMID:15871139; IAGP from ClinVar PMID:23423671; 3 more
- SASH1: IAGP from ClinVar; IAGP from ClinVar PMID:25741868
- CEP41: IAGP from ClinVar; IAGP from ClinVar PMID:22246503; IAGP from ClinVar PMID:28492532
- REEP1: IAGP from ClinVar; IAGP from ClinVar PMID:16826527; IAGP from ClinVar PMID:24051375; 2 more
- SPRY1: IAGP from ClinVar PMID:11983899
- ZNF335: IAGP from ClinVar; IAGP from ClinVar PMID:19131338; IAGP from ClinVar PMID:25741868; 1 more
- SLC13A5: IAGP from ClinVar; IAGP from ClinVar PMID:24995870; IAGP from ClinVar PMID:25741868; 1 more
- PPIB: IAGP from ClinVar; IAGP from ClinVar PMID:28492532
- FIBP: IAGP from ClinVar; IAGP from ClinVar PMID:25741868
- ADGRV1: IAGP from ClinVar; IAGP from ClinVar PMID:24033266; IAGP from ClinVar PMID:25741868; 2 more
- STIM1: IAGP from ClinVar; IAGP from ClinVar PMID:25326555; IAGP from ClinVar PMID:25741868; 1 more
- PAX8: IAGP from ClinVar; IAGP from ClinVar PMID:25741868
- MOGS: IAGP from ClinVar; IAGP from ClinVar PMID:25741868; IAGP from ClinVar PMID:28492532
- C8B: IAGP from ClinVar; IAGP from ClinVar PMID:28492532
- MYO5A: IAGP from ClinVar; IAGP from ClinVar PMID:25741868; IAGP from ClinVar PMID:28492532
- GPC4: IAGP from ClinVar; IAGP from ClinVar PMID:25741868
- TBX15: IAGP from ClinVar; IAGP from ClinVar PMID:28492532
- EXT1: IAGP from ClinVar; IAGP from ClinVar PMID:10639137; IAGP from ClinVar PMID:10679937; 4 more
- HOXA13: IAGP from ClinVar; IAGP from ClinVar PMID:25741868; IAGP from ClinVar PMID:28492532
- SLC12A3: IAGP from ClinVar; IAGP from ClinVar PMID:11168953; IAGP from ClinVar PMID:17654016; 4 more
- SLC25A12: IAGP from ClinVar; IAGP from ClinVar PMID:28492532; IAGP from ClinVar PMID:31766059
- KDM5B: IAGP from ClinVar; IAGP from ClinVar PMID:25741868; IAGP from ClinVar PMID:27214403; 2 more
- MAK: IAGP from ClinVar; IAGP from ClinVar PMID:25741868; IAGP from ClinVar PMID:28492532
- PBX1: IAGP from ClinVar; IAGP from ClinVar PMID:25741868; IAGP from ClinVar PMID:28492532; 2 more
- KDM2B: IAGP from ClinVar; IAGP from ClinVar PMID:28492532; IAGP from ClinVar PMID:35904121
- CFB: IAGP from ClinVar; IAGP from ClinVar PMID:28492532
- SLC20A2: IAGP from ClinVar; IAGP from ClinVar PMID:25741868; IAGP from ClinVar PMID:28492532; 1 more
- SMPD1: IAGP from ClinVar; IAGP from ClinVar PMID:14681755; IAGP from ClinVar PMID:23252888; 2 more
- NECAP1: IAGP from ClinVar; IAGP from ClinVar PMID:28492532
- CHD7: IAGP from ClinVar; IAGP from ClinVar PMID:15300250; IAGP from ClinVar PMID:16155193; 15 more
- TUBA1A: IAGP from ClinVar; IAGP from ClinVar PMID:18414213; IAGP from ClinVar PMID:19344873; 5 more
- NOG: IAGP from ClinVar; IAGP from ClinVar PMID:16532400; IAGP from ClinVar PMID:25741868; 1 more
- KIF12: IAGP from ClinVar; IAGP from ClinVar PMID:28492532
- PSEN1: IAGP from ClinVar; IAGP from ClinVar PMID:28492532
- KDM6B: IAGP from ClinVar; IAGP from ClinVar PMID:25741868; IAGP from ClinVar PMID:28492532; 2 more
- NUS1: IAGP from ClinVar; IAGP from ClinVar PMID:28492532
- KDF1: IAGP from ClinVar; IAGP from ClinVar PMID:25741868; IAGP from ClinVar PMID:28492532
- CFH (complement factor H): IAGP from ClinVar; IAGP from ClinVar PMID:25741868; IAGP from ClinVar PMID:28492532
- SLC25A24: IAGP from ClinVar; IAGP from ClinVar PMID:28492532
- FANCM: IAGP from ClinVar; IAGP from ClinVar PMID:25741868; IAGP from ClinVar PMID:26467025; 1 more
- PIGT: IAGP from ClinVar; IAGP from ClinVar PMID:25741868; IAGP from ClinVar PMID:28492532; 1 more
- HYCC1: IAGP from ClinVar; IAGP from ClinVar PMID:17576681; IAGP from ClinVar PMID:28492532
- TH: IAGP from ClinVar; IAGP from ClinVar PMID:22264700; IAGP from ClinVar PMID:25741868; 1 more
- CHRNA4: IAGP from ClinVar; IAGP from ClinVar PMID:18414213; IAGP from ClinVar PMID:20016990; 5 more
- PEX12: IAGP from ClinVar; IAGP from ClinVar PMID:28492532
- MATN3: IAGP from ClinVar; IAGP from ClinVar PMID:11479597; IAGP from ClinVar PMID:28492532
- STRA6: IAGP from ClinVar; IAGP from ClinVar PMID:25741868; IAGP from ClinVar PMID:28492532
- CHRNA2: IAGP from ClinVar; IAGP from ClinVar PMID:25741868; IAGP from ClinVar PMID:28492532

Genes annotated directly: IAGP from ClinVar (506):
GNB3, CNOT2, FBXO28, GALM, TRHR, MEOX1, RNASET2, F13B, EXOC7, FZR1, PPFIA3, DHH, BAG5, ALX1, EIF2S3, PARK7, RPH3A, NCAPD2, PHF5A, MCTS1, NTNG2, NECTIN1, MYOC, WASF1, GIT1,
RRAGC, MKRN3, PITX3, BMP15, TBP, KRT10, TXNDC15, KIF5C, SLC4A10, PHOX2A, PIGS, RSPH1, SASS6, LZTR1, DPYSL2, PRPF3, SRD5A2, AFG2B, PATL2, DAO, PCARE, CAPN10, EIF4A3, FMN2, CD3E,
MMADHC, SLC35A3, NCF2, CLDN5, CEP85L, SGCG, NKX2-2, DTX2, EDARADD, CPE, ARHGAP29, NCKAP1, PRPF19, NUP188, HBA2, ARR3, ANGPT1, RNPC3, LPL, TAT, RPL13, LAMA4, CNBP, SF3B2, HNRNPC,
HP, KLK11, DNAH2, CWF19L1, PRAMEF17, HBA1, TNNI2, KLK4, TUFT1, NR1H4, ARHGDIA, EED, EEF1D, PPP1CB, TBL1X, DDX23, KCNC2, LEPR, FRMD5, PTCD3, PRG4, TTC12, FKBP6, C1QA, COX7B,
SLC9A1, SLC26A7, IFT27, RNF125, NDUFA1, TSR3, LMOD2, COL1A1, TP73, DNAJC3, IKBKG, METTL5, CFAP300, MDFIC, ERBB2, ANTXR2, FGF13, MCM8, RANBP2, NID1, MMP21, HAMP, SLC32A1, CBL, PLAG1,
COA7, TBX1, ORC6, IL12B, FZD6, MPIG6B, VPS16, HTR2C, NLRP7, PDE10A, ALDH1A3, E2F1, HMGB1, TCEAL1, TMEM147, HOXB1, HNRNPA2B1, LARP7, ACBD6, KRT4, TTN, FAM50A, RIPK4, AEBP1, RHOA,
PAPPA2, SMC5, YIF1B, SRI, ADAM22, KCTD3, STN1, CFAP53, BLNK, LNPK, HS2ST1, PTPRQ, A4GNT, KCNN3, GPNMB, CHPF2, ALDH6A1, NDUFAF8, PKD1L3, CABP4, CLMP, HCN2, PFN1, MTIF2, CCDC186,
PRRX1, ADCY3, TTI1, HAND2, ADA, PAPPA, SPEF2, SSBP1, ATXN2, PLEKHH2, VANGL1, KCNA3, TNPO2, FERRY3, LINC03103, MYT1, LINC03106, ADGRL1, SECISBP2, COCH, NEURL1B, PERP, WDR45B, JAGN1, NFIB,
LRAT, HDAC1, G6PD, PRPS1, SVBP, LHX1, DGKZ, PRKRA, CFAP418, DHFR, PRKG2, HSD17B10, ITGA2, SCYL2, TWIST2, TMEM98, PDP1, ABHD16A, CPEB3, PADI6, TSEN15, TACR3, F10, ANKLE2, OFD1,
PIGU, LIG3, GNB2, FLVCR2, GNAI1, CNOT9, PPIL1, NXF5, ZBTB7A, RFC1, DRAM2, NAPB, ATP11A, KRT13, OBSCN, CFC1, TULP3, TMEM151A, CCDC160, ICOSLG, TRA2B, RFX7, EGLN1, MIP, ADAMTS19,
ZNF75D, GTF2E2, ICOS, LRFN5, GLE1, B9D1, SLC30A2, UBAP1, SMN1, JPH3, ARL2BP, COL25A1, SAMD12, SYNCRIP, STAT6, ECM1, FEZF1, TRAPPC2, REV3L, ALDOA, CDK19, DMPK, CSTA, AICDA, TUBA4A,
ZNHIT3, DCT, BASP1, KARS1, HOXA2, CITED2, SNX10, EXOSC5, LOC123038188, NAA38, SIAH1, RRM2, ATXN3, GLRA2, TOMM70, PTRH2, AURKC, ATXN1, RAP1B, BCL10, LOC391322, CORIN, GALE, MGP, POFUT1,
DUOXA2, KATNAL2, GNAQ, NCF1, RELT, REEP6, HTT, IVD, DHX9, CBY1, CAMSAP1, P4HTM, F9, EIF3F, ACTL6B, TPO, RBMX, RICTOR, JAM2, RAB33B, ITGA11, CHMP2B, PCDHGA4, TAP2, ABHD5,
SPINT2, FKBP15, PHF8, GTF2H5, HADH, BUB1, ITGB6, GRK1, RAB27A, ENTPD2, KHDC3L, APAF1, RRAGD, RAVER1, EPB41L5, LACC1, CFAP47, AP3B2, VEGFC, PI4KA, PRDX3, ARPC5, TASP1, SLC24A4, IGFBP7,
SLIT2, TDP2, CD59, NT5E, IQCE, ELP2, THBS3, CD70, CXCR4, ATCAY, TBC1D2B, SLC38A3, RD3, VPS11, POU3F2, EEF1B2, MESP2, MIA3, SACK1H, ASPRV1, SLFN14, LOC129931558, SMARCE1, PGM2L1, DOT1L,
IL1RN, LRP1B, C2orf69, KPNA3, PIK3CG, RSPO4, COA6, PRR12, SLC30A9, YY1AP1, F11, SMG9, RAC2, CDK8, PLS1, TTI2, FRA10AC1, SEC61A1, SRSF1, FOXJ1, SYP, USP18, ARG1, AOPEP, AGTPBP1,
TBC1D23, FCGBP, VANGL2, DPM1, MPV17, AK2, MERTK, NOP56, SPRTN, TUBB8, UBE4A, CDC7, ODAD4, RET, CFAP410, PRKACB, PSAT1, CACNA1C, PMP2, SOST, DNAH10, TNFSF11, HES7, FBN1, GCSH,
ZNF699, GNRHR, STAG3, COL5A1, LAS1L, CFL2, TMEM38B, KCNAB2, ASCC3, MYMK, BLTP1, DLK1, OTUD6B, CHRDL1, SLC2A9, VPS4A, EMG1, NRP2, DCPS, RORA, NTF4, OSMR, CACHD1, SMPD4, ACTL6A,
PDE6D, SHOC1, CERS3, DPY19L2, MAPK1, SMARCA5, DCN, ATP5MC3, LZTFL1, TEX11, KRT86, ATP2A2, ADAM10, BCAS3, CDH1, KDSR, SLC25A13, IL36RN, MYCBP2, SLF2, RLBP1, DDX6, TAF13, SC5D, BHLHA9,
SMARCAD1, SPATA31A1, CALM2, BLOC1S6, BBS5, ATP9A, CCNJL, STX1A, MSMO1, SNCA, RHO, CRYGS, SMARCD1, RSRC1, DOK6, GARS1, ARMC5, NPTX1, ATP6V0A1, NR5A1, MTCL1, LRP12, EMX2, SLC10A7, MLIP,
ATXN10, MSH4, C4A, ZMPSTE24, ARF3, CLDN10
